PMC7605554-media-2.xlsx-DEGs Specific For Each Wave-Early Up CD4 Specific
Homo sapiens, Enrichr library Rummagene signatures

Study: PMC7605554
Set type: gene sets mined from supplementary tables of open-access papers
Resource: https://rummagene.com/

Labelled up (144):
ACO1 ACTR3 AEN ANXA2R ARHGEF3 B3GALNT1 BHLHE40 BRMS1L CASP3 CCR7 CD200R1 CD200R1L CD84 CDC7 CFL2 CFLAR CHSY1 CPEB4 CPPED1 CSTF2T CTBS CTSA DCLRE1C DDX3X DNAJC18
DPAGT1 DRC4 DTNBP1 ELMO2 ELOVL6 EMILIN2 ETHE1 F2RL1 FAM13A FAM89A FEM1C FIGNL1 FILIP1L FLI1 FLOT1 FLVCR2 FRMD6 FTO GLRX GNAI1 GNG10 GPR19 GPRC5B GPRIN3 GRAMD2B
GRN HACE1 HAUS3 HIVEP1 HLA-DRB1 HLA-DRB3 HLA-DRB4 HLA-DRB5 ICAM1 ID2 IFNGR1 IFNGR2 IPPK IRF4 IRS1 ITGA6 ITK KBTBD2 KICS2 LACTB LAYN LDHA LONRF1 LPAR6 LTA
MAP2K4 MCM3 MCU MEOX1 MOB3C MSANTD4 MTM1 NAGA NCK2 NLRP14 NPC1 NTPCR NUP160 OSTF1 PANK1 PDCD4 PDCL PDE4B PITPNB PITRM1 PLPP1 PNPLA8 PPP1R3B PPP2R1B PTGER2
PTPRO PUS3 RAB11FIP4 RAPGEF6 RFC2 RMI2 RNASE6 RTKN2 SBNO2 SCYL3 SGK1 SH3BP5 SLAMF6 SLC71A1 SNX10 SNX11 SRBD1 STAMBPL1 STARD5 STAT3 STK17B STX11 STX12 SYNE1 TAF1B
TCAF2 TCAF2C TCEANC2 TEC TFG THEMIS TIFA TINF2 TM9SF1 TMEM185B TMEM263 TP53INP1 TWSG1 TXK UBQLN2 UGP2 XBP1 YIPF1 ZNF672
